GO term: detection of hypoxic conditions in blood by carotid body chemoreceptor signaling
Species: Canis lupus familiaris
Database: Gene Ontology annotations
Description: The process in which information about a lack of oxygen are received and are converted to a molecular signal by chemoreceptors in the carotid bodies.
Identifier: GO:0003029
Synonyms: detection of hypoxic conditions in blood by carotid body chemoreceptor signalling
Parent terms: is a detection of hypoxic conditions in blood by chemoreceptor signaling; part of regulation of systemic arterial blood pressure by carotid body chemoreceptor signaling
Aspect: biological process
Evidence codes: IEA electronic annotation

Genes annotated directly (1):
- KCNK3 (potassium two pore domain channel subfamily K member 3): involved in, IEA
